# regulation of microtubule-based process

Organism: Bos taurus
Source: Gene Ontology annotations
Aspect: biological process
Evidence codes: IBA biological aspect of ancestor; IEA electronic annotation; ISS sequence or structural similarity

Any process that modulates the frequency, rate or extent of any cellular process that depends upon or alters the microtubule cytoskeleton.

Genes annotated directly (3):
- MAP10 (microtubule associated protein 10): involved in, ISS; IEA
- KLHL42 (kelch like family member 42): involved in, IBA; IEA
- MEMO1 (mediator of cell motility 1): involved in, ISS

Genes annotated directly: involved in, IEA (4):
ERBB2, GSK3B, HDAC6, MACF1

Further genes annotated to more specific terms (162):
KAT2A, GSK3A, GEN1, DRC2, SAXO6, CHORDC1, RNASE10, NAV3, PRKACA, MAP2, CHMP3, CAMSAP1, SKA1, CLIP3, GBA2, DYNLT2B, CDK5R1, MAP6, SENP6, MAPRE3, KATNB1, CDK2AP2, DRG1, BBS2, BBS4,
PAFAH1B1, CFAP43, TPX2, POC1B, AURKB, ATAT1, APC, SLAIN2, XRCC3, PLK1, SPAG5, ARL2, CLXN, PKHD1, PLK4, CHMP4A, CFAP206, TBCD, GAS2L2, FNTA, KIF21A, CKAP5, NAT10, STMN3, TACR2,
DIXDC1, ARHGEF2, CCNF, GIT1, ROCK2, HSPA1A, SKA3, ABL1, CEP131, PSRC1, HDGFL3, SPEF1, CENATAC, ATF5, GAS2L1, RHOA, FKBP4, CEP295, FSD1, MAP1B, CIB1, TTBK2, TACR1, KIF9, CCSAP,
A0A3Q1LQQ1, SIRT1, GNAI1, ROCK1, MAP1A, PAK1, F1N1C2, CKAP2, ANKRD53, CEP120, RUFY4, EML3, MAP1S, LAMP1, TOGARAM1, INPP5J, STMND1, CEP76, MAPRE1, BBS1, TACR3, E1BCL3, TPPP, CCDC15, IQCF1,
TUBB4A, RBM14, MAP4, STMN1, SPAST, PRDM14, BORCS5, STIL, CHMP5, CCDC40, VPS4B, CEP70, CLASP2, STMN2, MAP6D1, NUP62, BICD2, CFAP298, CFAP69, MAPRE2, STK11, OR4M1, CATSPER1, EML2, ALMS1,
PPP1R35, CHMP6, KAT2B, FNTB, BMERB1, EFNA5, SASS6, TPR, TPPP2, BICD1, DEFB1, SNCA, CHMP1B, STMN4, DNAAF1, CFAP20, IFT54, MARK2, TAOK1, MKKS, GRK2, NPM1, EPHA3, CHMP4C, RUFY3,
SPICE1, IRGC, C26H10orf90, CLASP1, SKA2, MAPK15, CDH5, CAMSAP2, DYNC1H1, AKAP9, DRC1, RAE1

Identifier: GO:0032886
Parent terms: is a regulation of cellular process
Regulates: regulates microtubule-based process
Child terms with annotated genes: regulation of centrosome cycle (35); regulation of microtubule-based movement (38); regulation of microtubule cytoskeleton organization (98)
